# LINC02695

Organism: Homo sapiens
Source: Enrichr library lncHUB lncRNA Co-Expression
Set type: genes whose expression correlates most with the named gene across public RNA-seq samples
Resource: https://amp.pharm.mssm.edu/lnchub/

Genes (100):
- OGDH (oxoglutarate dehydrogenase)
- DUSP15 (dual specificity phosphatase 15)
- ATP6V0A4 (ATPase H+ transporting V0 subunit a4)
- KATNAL2 (katanin catalytic subunit A1 like 2)
- ZC2HC1C (zinc finger C2HC-type containing 1C)
- FBXL9P (F-box and leucine rich repeat protein 9, pseudogene)
- PLCG2 (phospholipase C gamma 2)
- TRIM41 (tripartite motif containing 41)
- GRAMD1C (GRAM domain containing 1C)
- FXYD2 (FXYD domain containing ion transport regulator 2)
- ACSS3 (acyl-CoA synthetase short chain family member 3)
- TMEM51 (transmembrane protein 51)
- CLCNKA (chloride voltage-gated channel Ka)
- CCDC198 (coiled-coil domain containing 198)
- MAPDA (N6-Methyl-AMP deaminase)
- MTFR1L (mitochondrial fission regulator 1 like)
- C4orf36 (chromosome 4 open reading frame 36)
- TMEM213 (transmembrane protein 213)
- HNF1B (HNF1 homeobox B)
- MTMR10 (myotubularin related protein 10)
- ARHGAP24 (Rho GTPase activating protein 24)
- PKD2 (polycystin 2, transient receptor potential cation channel)
- DPY19L2 (dpy-19 like 2)
- SLC43A2 (solute carrier family 43 member 2)
- PVALB (parvalbumin)
- GABARAPL1 (GABA type A receptor associated protein like 1)
- BSND (barttin CLCNK type accessory subunit beta)
- PICALM (phosphatidylinositol binding clathrin assembly protein)
- PARP3 (poly(ADP-ribose) polymerase family member 3)
- SLC2A11 (solute carrier family 2 member 11)
- NNT (nicotinamide nucleotide transhydrogenase)
- VEGFB (vascular endothelial growth factor B)
- FXYD6-FXYD2 (FXYD6-FXYD2 readthrough)
- SULT1C2 (sulfotransferase family 1C member 2)
- ATP6V0D2 (ATPase H+ transporting V0 subunit d2)
- ATP6V1D (ATPase H+ transporting V1 subunit D)
- PPARGC1A (PPARG coactivator 1 alpha)
- SLC16A7 (solute carrier family 16 member 7)
- MPPE1 (metallophosphoesterase 1)
- NDUFA5 (NADH:ubiquinone oxidoreductase subunit A5)
- HSD11B2 (hydroxysteroid 11-beta dehydrogenase 2)
- ATP6V1A (ATPase H+ transporting V1 subunit A)
- TANGO2 (transport and golgi organization 2 homolog)
- ACO2 (aconitase 2)
- IMMP2L (inner mitochondrial membrane peptidase subunit 2)
- SIM1 (SIM bHLH transcription factor 1)
- SCIN (scinderin)
- TMEM116 (transmembrane protein 116)
- MINDY2 (MINDY lysine 48 deubiquitinase 2)
- DGLUCY (D-glutamate cyclase)
- BDH2 (3-hydroxybutyrate dehydrogenase 2)
- DYNC2LI1 (dynein cytoplasmic 2 light intermediate chain 1)
- POU3F3 (POU class 3 homeobox 3)
- COQ9 (coenzyme Q9)
- TRIM50 (tripartite motif containing 50)
- DLD (dihydrolipoamide dehydrogenase)
- BIVM (basic, immunoglobulin-like variable motif containing)
- ITM2B (integral membrane protein 2B)
- ATP6V1F (ATPase H+ transporting V1 subunit F)
- PXK (PX domain containing serine/threonine kinase like)
- C3orf18 (chromosome 3 open reading frame 18)
- GSTK1 (glutathione S-transferase kappa 1)
- DMRT2 (doublesex and mab-3 related transcription factor 2)
- PTCHD4 (patched domain containing 4)
- TIMD4 (T cell immunoglobulin and mucin domain containing 4)
- TMEM140 (transmembrane protein 140)
- TBC1D1 (TBC1 domain family member 1)
- CYREN (cell cycle regulator of NHEJ)
- ARL6 (ARF like GTPase 6)
- SPTLC3 (serine palmitoyltransferase long chain base subunit 3)
- PLLP (plasmolipin)
- SLC39A13 (solute carrier family 39 member 13)
- ANKDD1B (ankyrin repeat and death domain containing 1B)
- TCTA (T cell leukemia translocation altered)
- GATB (glutamyl-tRNA amidotransferase subunit B)
- GALNT11 (polypeptide N-acetylgalactosaminyltransferase 11)
- OR1L8 (olfactory receptor family 1 subfamily L member 8)
- SLC6A16 (solute carrier family 6 member 16)
- STAP1 (signal transducing adaptor family member 1)
- KLHL3 (kelch like family member 3)
- KCP (kielin cysteine rich BMP regulator)
- CLNK (cytokine dependent hematopoietic cell linker)
- TMEM143 (transmembrane protein 143)
- ATP6V1G3 (ATPase H+ transporting V1 subunit G3)
- TBC1D14 (TBC1 domain family member 14)
- ISCU (iron-sulfur cluster assembly enzyme)
- TSPAN33 (tetraspanin 33)
- BICDL1 (BICD family like cargo adaptor 1)
- ATP6AP2 (ATPase H+ transporting accessory protein 2)
- AIF1L (allograft inflammatory factor 1 like)
- OGDHL (oxoglutarate dehydrogenase L)
- SLC4A1 (solute carrier family 4 member 1 (Diego blood group))
- INSYN1 (inhibitory synaptic factor 1)
- WDR91 (WD repeat domain 91)
- FOXI1 (forkhead box I1)
- ACAT1 (acetyl-CoA acetyltransferase 1)
- PTGR2 (prostaglandin reductase 2)
- CLCNKB (chloride voltage-gated channel Kb)
- LIN7A (lin-7 cell polarity scaffold A)
- HIBADH (3-hydroxyisobutyrate dehydrogenase)
